Transcription factor: SALL1 (spalt like transcription factor 1)
Species: Homo sapiens
Database: ChEA3 tissue library, adipose
Content: genes co-expressed with the factor in samples of this tissue

Co-expressed genes (300):
NID2, DLX1, MSX2, WLS, NXPH4, PCDHB2, TGFB2, RBM46, COL4A5, MAB21L2, DLX2, PCDHA12, CCDC190, NLRP2, SULT1E1, CLPTM1, PCDHA2, TRIM9, LHX8, CNTN5, AMH, SERINC2, PRSS35, FRZB, MAGED1,
CHST2, PIK3R2, PI15, PPARGC1A, PEBP4, COL27A1, SLC2A5, IGFBP2, ZSCAN1, GSDMC, PCDHGB1, SLC2A12, KCNK12, PCDHGB6, COL11A1, PKIB, NPW, FIBIN, TP53INP2, LINC03040, COL21A1, PPIF, B4GALNT4, PLCH1, BMP1,
SREBF2, CD82, KLHL38, P3H2, S100A5, KLF5, CMBL, MMP23A, OGDHL, FRMD7, COL9A3, SLC4A11, PCDHA11, MOGAT2, MEF2B, MAGED2, LLGL1, TRIM67, ERG28, NCDN, TRIM62, MAGED4, CDHR1, MTSS2, MAGED4B,
SLC4A2, ADAM23, CHPF, CTXN1, IDH2, GJB2, XXBAC-BPG248L24.12, ENDOD1, SQLE, ARHGAP23, EDNRA, FZD2, MATN3, LCNL1, SIGMAR1, ARMC12, CALY, TTYH3, EXTL3, PFN2, KIAA1755, ECEL1P2, GPC1, COL1A1, FABP3,
ENTREP3, DAG1, TMEM198, FHL2, GPR37, CRACD, NR2F2, APLP1, RP13-395E19.2, GAL3ST3, AC234582.1, SLC22A17, RP11-359E7.3, APEX2, ICAM5, PAPLN, RABIF, C4B, QPRT, IP6K3, CTD-2008P7.6, CCDC8, AKR1B1, NDST4, SLC1A5,
SLC20A2, ATP6AP1, MMP23B, GLIS1, UBFD1, IL31RA, FLRT3, IGFBP4, G6PD, SRM, PLXNB2, SIX1, DKK3, RGS9BP, AGPAT1, CYB561A3, ATG9A, CHPF2, GPR173, NKAIN4, DHCR24, EPHA7, GALNT2, FBXO16, IGF2BP1,
ACTN1, P3H1, NRSN2, TFG, SLITRK6, RP1-34B20.4, SLC33A2, ZSWIM5P2, CYP21A1P, DIRAS1, SLC38A12, NSMF, C19orf81, AC018755.16, GPR62, FADS2, TUBB2B, EMC10, TCTN3, CASKIN1, MFAP4, DKK2, UCP1, MPZL1, SMO,
CH507-236L23.2, CH507-338C24.2, NEUROG3, APOE, VCL, MID1IP1, SCG2, BUD13P1, CYP1B1, KCNK3, FNDC10, PIGT, P3H4, ABCG1, LRIT2, MEX3A, ARHGAP39, SPATA2, ERBB2, LAPTM4B, PSD2, RHCE, IVD, ST6GAL2, NPAS2,
GJA1, GEMIN8P4, MAPK8IP2, IGF2BP3, RP11-740N7.4, IGF2, CKMT1A, TTC29, CADM3, OBSCN-AS1, CCND3, GDF5, NAT14, SULT4A1, PLEKHH1, ABCF1, PRR18, CMTM1, NKIRAS2, CTSA, TBC1D2, GLIS2, F2RL2, SLC16A13, RP13-608F4.5,
GOT2, NTSR2, ABCC1, GRIN3B, ROR2, RTL8B, LIN28B, CFAP119, RHBDL1, SMG9, B3GNT9, RP11-288E14.2, FDPS, ALG3, SOX12, COL1A2, HCN2, CRH, TTC23L, SC5D, SMPD1, PRAF2, EDN2, AP000344.4, PTGDS,
ADGRB2, AACS, NALF1, LRRC17, MRC2, AP3D1, DNAH8, SHISA4, GOLM1, ATP13A1, ELAVL2, RP11-295K3.1, SLC67A1, MAMSTR, MAPK7, IGSF9B, SEC61A1, RAD51AP2, PIGQP1, TRAF4, NR2F1, PRUNE2, NT5DC2, FAM171A2, TDO2,
DHCR7, ABCB8, WFIKKN2, TM2D2, SLC39A7, HACD3, GLB1, SIX4, SLC35B2, RP11-452G18.2, SLC9A3, TRIM46, CACNA1H, ZNF497, KLRG2, CRMP1, CHID1, PIANP, OCA2, GDF11, TMED3, PLXNA3, FOXD4L1, PIGS, FBXL16
